Organism: Mus musculus
Source: MSigDB 2026.2.Mm, GO biological process

Members (21):
Adk, Cdadc1, Cmpk1, Cmpk2, Dck, Dctd, Dguok, Dtymk, Dut, Guk1, Nme1, Nme2, Nme3, Rrm1, Rrm2, Rrm2b, Shmt1, Tbpl1, Tk1, Tk2, Tyms

Gene list: GOBP_2_DEOXYRIBONUCLEOTIDE_BIOSYNTHETIC_PROCESS
2'-deoxyribonucleotide biosynthetic process
Exact source: GO:0009265
